Organism: Homo sapiens
Source: Enrichr library Enrichr Libraries Most Popular Genes
Set type: genes that appear most often in gene set libraries or data types
Resource: http://amp.pharm.mssm.edu/Enrichr

Genes (101):
- CDC7 (cell division cycle 7)
- RPS6KA2 (ribosomal protein S6 kinase A2)
- CAMK2A (calcium/calmodulin dependent protein kinase II alpha)
- EEF1AKMT2 (EEF1A lysine methyltransferase 2)
- MAP3K14 (mitogen-activated protein kinase kinase kinase 14)
- NDUFAF7 (NADH:ubiquinone oxidoreductase complex assembly factor 7)
- RPS6KA1 (ribosomal protein S6 kinase A1)
- CYP2E1 (cytochrome P450 family 2 subfamily E member 1)
- EHMT1 (euchromatic histone lysine methyltransferase 1)
- MAPK1 (mitogen-activated protein kinase 1)
- PKMYT1 (protein kinase, membrane associated tyrosine/threonine 1)
- LCMT1 (leucine carboxyl methyltransferase 1)
- CSK (C-terminal Src kinase)
- BCR (BCR activator of RhoGEF and GTPase)
- CCL3 (C-C motif chemokine ligand 3)
- CYP26B1 (cytochrome P450 family 26 subfamily B member 1)
- PRMT8 (protein arginine methyltransferase 8)
- EEF1AKMT3 (EEF1A lysine methyltransferase 3)
- NEK1 (NIMA related kinase 1)
- PIK3CG (phosphatidylinositol-4,5-bisphosphate 3-kinase catalytic subunit gamma)
- STK39 (serine/threonine kinase 39)
- DGKE (diacylglycerol kinase epsilon)
- TAOK1 (TAO kinase 1)
- RPS3 (ribosomal protein S3)
- MTOR (mechanistic target of rapamycin kinase)
- CDK5R1 (cyclin dependent kinase 5 regulatory subunit 1)
- MICAL1 (microtubule associated monooxygenase, calponin and LIM domain containing 1)
- RRP8 (ribosomal RNA processing 8)
- DUSP11 (dual specificity phosphatase 11)
- NLGN4X (neuroligin 4 X-linked)
- SRC (SRC proto-oncogene, non-receptor tyrosine kinase)
- CSNK2A1 (casein kinase 2 alpha 1)
- PRMT3 (protein arginine methyltransferase 3)
- CDK2 (cyclin dependent kinase 2)
- FN3K (fructosamine 3 kinase)
- CHEK1 (checkpoint kinase 1)
- PRKACB (protein kinase cAMP-activated catalytic subunit beta)
- MICAL3 (microtubule associated monooxygenase, calponin and LIM domain containing 3)
- PIK3CD (phosphatidylinositol-4,5-bisphosphate 3-kinase catalytic subunit delta)
- COQ8A (coenzyme Q8A)
- LYPLA2 (lysophospholipase 2)
- SUV39H1 (SUV39H1 histone lysine methyltransferase)
- GAMT (guanidinoacetate N-methyltransferase)
- MAPK8 (mitogen-activated protein kinase 8)
- PPP1CC (protein phosphatase 1 catalytic subunit gamma)
- EEF1AKMT1 (EEF1A lysine methyltransferase 1)
- CDKL5 (cyclin dependent kinase like 5)
- HMGXB3 (HMG-box containing 3)
- PKN2 (protein kinase N2)
- MGMT (O-6-methylguanine-DNA methyltransferase)
- PDPK1 (3-phosphoinositide dependent protein kinase 1)
- NSUN5P1 (NSUN5 pseudogene 1)
- COMT (catechol-O-methyltransferase)
- PRMT5 (protein arginine methyltransferase 5)
- IRAK1 (interleukin 1 receptor associated kinase 1)
- WEE1 (WEE1 G2 checkpoint kinase)
- MASTL (microtubule associated serine/threonine kinase like)
- RAF1 (Raf-1 proto-oncogene, serine/threonine kinase)
- CSNK1A1 (casein kinase 1 alpha 1)
- NLGN1 (neuroligin 1)
- PRMT7 (protein arginine methyltransferase 7)
- PLK1 (polo like kinase 1)
- DGKZ (diacylglycerol kinase zeta)
- NSUN5P2 (NSUN5 pseudogene 2)
- LCK (LCK proto-oncogene, Src family tyrosine kinase)
- HEMK1 (HemK methyltransferase 1, mitochondrial release factors N(5)-glutamine)
- AKT1 (AKT serine/threonine kinase 1)
- PRKD3 (protein kinase D3)
- RPS6KA3 (ribosomal protein S6 kinase A3)
- RPS6KA6 (ribosomal protein S6 kinase A6)
- BCKDK (branched chain keto acid dehydrogenase kinase)
- MICAL2 (microtubule associated monooxygenase, calponin and LIM domain containing 2)
- CYP4F2 (cytochrome P450 family 4 subfamily F member 2)
- ULK1 (unc-51 like autophagy activating kinase 1)
- PI4KA (phosphatidylinositol 4-kinase alpha)
- PINK1 (PTEN induced kinase 1)
- CDK9 (cyclin dependent kinase 9)
- CYP4F11 (cytochrome P450 family 4 subfamily F member 11)
- NSUN3 (NOP2/Sun RNA methyltransferase 3)
- PIK3CA (phosphatidylinositol-4,5-bisphosphate 3-kinase catalytic subunit alpha)
- PIK3C3 (phosphatidylinositol 3-kinase catalytic subunit type 3)
- BUD23 (BUD23 rRNA methyltransferase and ribosome maturation factor)
- TAF1 (TATA-box binding protein associated factor 1)
- CYP26A1 (cytochrome P450 family 26 subfamily A member 1)
- DGKA (diacylglycerol kinase alpha)
- RPS6KB1 (ribosomal protein S6 kinase B1)
- DCPH1 (damage control phosphatase 1)
- CDK7 (cyclin dependent kinase 7)
- NSUN4 (NOP2/Sun RNA methyltransferase 4)
- PIK3CB (phosphatidylinositol-4,5-bisphosphate 3-kinase catalytic subunit beta)
- CDK5 (cyclin dependent kinase 5)
- LRRK2 (leucine rich repeat kinase 2)
- PRKD1 (protein kinase D1)
- LCMT2 (leucine carboxyl methyltransferase 2)
- NSUN5 (NOP2/Sun RNA methyltransferase 5)
- MEPCE (methylphosphate capping enzyme)
- HEMK2 (HemK methyltransferase 2, ETF1 glutamine and histone H4 lysine)
- GSK3B (glycogen synthase kinase 3 beta)
- MAPK3 (mitogen-activated protein kinase 3)
- FN3KRP (fructosamine 3 kinase related protein)
- PRMT1 (protein arginine methyltransferase 1)

Gene list: GO Molecular Function 2017b
